Organism: Homo sapiens
Source: miEAA, GO Annotations indirect mature

microRNAs (48):
- hsa-miR-3672
- hsa-miR-7854-3p
- hsa-miR-519d-5p
- hsa-miR-218-5p
- hsa-miR-27b-3p
- hsa-miR-192-5p
- hsa-miR-655-5p
- hsa-miR-7157-5p
- hsa-miR-6086
- hsa-miR-301a-3p
- hsa-miR-30a-5p
- hsa-miR-944
- hsa-miR-590-3p
- hsa-miR-30e-5p
- hsa-miR-224-5p
- hsa-miR-486-5p
- hsa-miR-6882-5p
- hsa-miR-335-5p
- hsa-miR-411-5p
- hsa-miR-30b-5p
- hsa-miR-502-5p
- hsa-miR-92a-3p
- hsa-miR-3149
- hsa-miR-3977
- hsa-miR-4735-5p
- hsa-miR-1294
- hsa-miR-4291
- hsa-miR-96-5p
- hsa-miR-10a-5p
- hsa-miR-4775
- hsa-miR-145-5p
- hsa-miR-143-3p
- hsa-miR-4310
- hsa-miR-124-3p
- hsa-miR-30c-5p
- hsa-miR-204-5p
- hsa-miR-30d-5p
- hsa-miR-4710
- hsa-miR-183-5p
- hsa-miR-377-5p
- hsa-miR-1271-5p
- hsa-miR-2053
- hsa-miR-99a-5p
- hsa-miR-6864-3p
- hsa-miR-3145-5p
- hsa-miR-26b-5p
- hsa-miR-138-5p
- hsa-miR-148a-3p

microRNA set: peptidase inhibitor complex (GO:1904090)
